peritonitis
Rattus norvegicus, Alliance of Genome Resources disease annotations

A gastrointestinal system disease that involves inflammation of the peritoneum resulting from perforation of the gastrointestinal tract, which produces immediate chemical inflammation followed shortly by infection from intestinal organisms. Peritonitis can also result from appendicitis, diverticulitis, strangulating intestinal obstruction, pancreatitis, pelvic inflammatory disease, mesenteric ischemia, intraperitoneal blood, barium, or peritoneo-systemic shunts, drains, and dialysis catheters in the peritoneal cavity. The symptoms include abdominal pain and tenderness, fever, fluid in the abdomen, nausea, vomiting and low urine output.

Identifier: DOID:8283
Synonyms: acute generalized peritonitis; primary bacterial peritonitis; primary peritonitis; Retractile mesenteritis; sclerosing mesenteritis; secondary peritonitis
Parent terms: is a Intraabdominal Infections; is a Peritoneal Diseases
Evidence codes: IDA direct assay; IEA electronic annotation; IEP expression pattern

Associated genes (20):
- Tnf (tumor necrosis factor): marker, IEP PMID:20819637 | marker via orthology, IEA based on TNF (Hsa)
- Xdh (xanthine dehydrogenase): marker, IEP PMID:1443884; IEP PMID:8367813
- Serpinf1 (serpin family F member 1): marker via orthology, IEA based on SERPINF1 (Hsa)
- Nppa (natriuretic peptide A): implicated via orthology, IEA based on NPPA (Hsa)
- Csf3 (colony stimulating factor 3): implicated via orthology, IEA based on CSF3 (Hsa)
- Ccl4 (C-C motif chemokine ligand 4): marker via orthology, IEA based on CCL4L2 (Hsa)
- Becn1 (beclin 1): marker, IEP PMID:22001349
- Il6 (interleukin 6): marker, IEP PMID:19897171 | marker via orthology, IEA based on IL6 (Hsa)
- Plat (plasminogen activator, tissue type): implicated via orthology, IEA based on PLAT (Hsa)
- Gstp1 (glutathione S-transferase pi 1): implicated via orthology, IEA based on GSTP1 (Hsa)
- Gusb (glucuronidase, beta): marker, IEP PMID:185091
- Foxp1 (forkhead box P1): implicated via orthology, IEA based on FOXP1 (Hsa)
- Aldob (aldolase, fructose-bisphosphate B): marker, IEP PMID:8403244
- Plau (plasminogen activator, urokinase): implicated via orthology, IEA based on PLAU (Hsa)
- A2m (alpha-2-macroglobulin): marker, IEP PMID:16538883
- Esr1 (estrogen receptor 1): implicated, IDA PMID:23063870
- Mir155 (microRNA 155): marker via orthology, IEA based on MIR155 (Hsa)
- Ada (adenosine deaminase): marker, IEP PMID:15373900 | implicated, IDA PMID:15969953
- Esr2 (estrogen receptor 2): implicated, IDA PMID:23063870
- Tlr2 (toll-like receptor 2): implicated via orthology, IEA based on TLR2 (Hsa)
